Organism: Xenopus laevis
Source: Gene Ontology annotations
Aspect: molecular function
Evidence codes: IEA electronic annotation; ISS sequence or structural similarity

Genes annotated directly (1):
- haao.L: enables, IEA; ISS

GO term: 3-hydroxyanthranilate 3,4-dioxygenase activity
Catalysis of the reaction: 3-hydroxyanthranilate + O2 = cis,cis-2-amino-3-(3-oxoprop-1-enyl)but-2-enedioate + H+.
Identifier: GO:0000334
Parent terms: is a oxidoreductase activity, acting on single donors with incorporation of molecular oxygen, incorporation of two atoms of oxygen
